Organism: Homo sapiens
Source: ChEA3 tissue library, innate immunity
Content: genes co-expressed with the factor in samples of this tissue

Co-expressed genes (300):
ARHGAP18, ERAP1, TFEC, TPMT, MSR1, SGPP1, MRC1, MR1, CAST, MTMR6, FPR3, PHACTR2, GNS, SLC71A2, ADCY7, EFR3A, TM9SF2, VPS54, CARD6, CLEC7A, NCKAP1L, PHTF2, M6PR, SLC25A24, MFSD1,
GPD2, NHLRC3, EMILIN2, TMED5, PARP4, SH3BGRL, PICALM, MAP3K5, ARSB, FAM91A1, LEPROT, ATP10D, PNPLA6, ITGAM, LIPA, SUCNR1, EFCAB14, IQGAP1, SGK3, CTSC, NCEH1, CYP4V2, PLEKHB2, DPYD, SLC31A1,
TMBIM1, CHUK, SLCO2B1, ENPP4, TMEM127, TM6SF1, ATG4A, ARHGAP31, FUCA2, CTDSPL, ATP6V1A, PTPRC, GNPTAB, ALPK1, SLC46A3, SMCR8, OSTM1, RNF13, FKBP15, WASHC4, RAB31, NEU3, CDS1, WASHC5, CRYBG1,
FCHO2, NECAP2, TMEM236, MOB1A, CD53, CMTM6, BMP2K, ACE, PTPA, ABHD3, WDR7, CD84, HPS5, SDHD, SAMHD1, NCF2, ZNF185, CCR1, SP8, TLR4, TRPV2, DDO, MOB3B, FPGT, MAGT1,
LPCAT2, MITF, AGPAT3, GRK3, TGOLN2, MTMR10, OSBPL11, HIPK3, EHD4, OSBPL1A, CREBL2, SLC38A6, SLC49A4, STAC, SKAP2, CD209, C2, IGSF6, ZFYVE26, SPPL2A, MKNK1, HLA-DRA, KIF16B, UGP2, SETD3,
SOAT1, PDCD1LG2, ILRUN, CCL18, TRIP12, MYO5A, ATP6V1B2, SLC6A6, SCPEP1, GSAP, SLC25A43, TBC1D2B, EML4, HAVCR2, SEL1L, AP3B1, CTSS, PCYT1A, FRRS1, SLC11A2, TGFBR2, ANXA4, CLIP4, TBC1D1, DMXL1,
TLR1, PECAM1, HLA-DPA1, ANO6, ACOT2, RP13-16H11.9, MS4A7, ZFYVE16, GASK1B, ABR, SNX12, NCK1, TENT2, C1QC, CAPZA2, TRAM1, PLA2G7, ISY1-RAB43, SGMS1, ACER3, FGL2, CPED1, DOCK11, MAN1A1, C1DP5,
ST3GAL5, SIDT2, C1QB, SNX14, DAPK1, ACSM5, ZDHHC20, OGDH, NCOA4, ARRB1, NAGA, SLC39A11, CD46, PPP1R3D, CTSB, HK3, WIPF1, MGAT4A, HADHB, SEC24D, MBNL1, DNAJC13, ABL2, ADAMTSL4, GNA13,
NFE2L3, DOCK2, FGD6, PLEKHA2, HNMT, HLA-DQA1, SLC8A1, CHMP3, SNX10, TXNDC11, ADO, CD164, SLFN11, GXYLT1P3, ZDHHC5, FRMD4B, ARPC5, ALDH1A1, SNX2, IDH1, GPRIN3, ARL6IP5, CACUL1, WDR37, ANXA2,
KLHL6, BLTP2, MOSPD2, CYFIP1, SFXN3, MDFIC, MOSPD1, ARPIN, PTPRO, CPM, RIC1, DENND1B, RAB39A, NPL, RP11-250H24.2, FAM120A, TMEM62, DENND4C, TMEM164, VAMP7, PIK3AP1, LHFPL2, SCP2, GVINP1, DUSP3,
GNB4, MDH1, SYNJ1, CD68, ASAH1, GPR141, B2M, VPS50, CYBB, ATF6, CNDP2, CCL23, SLC28A3, GLUL, ITPR2, DCPH1, EEIG2, FZD1, LRRC63, ARHGEF11, APH1A, CBR1, MGAT1, ANXA11, RASGRP3,
NSUN3, RNPEP, SGMS2, EXOC1, SEC23B, VPS26C, GBA1, NEK7, VCPIP1, SLC7A8, DOCK4, MFSD11, RB1, HSD3B7, RNFT1, IL13RA1, ELF1, ZDHHC7, FGD4, TRIM14, SCYL2, MAN2B1, GALM, SDCBP, ARL15

Transcription factor: ESR1 (estrogen receptor 1)
